PIP4K2B (Homo sapiens): relations recorded in curated interaction databases

PIP4K2B interacts with AHCYL1 (BioGRID) [PMID 33961781]; AHCYL2 (IntAct/BioGRID) [PMID 28514442, 33961781]; ARHGAP22 (IntAct/BioGRID) [PMID 28514442, 33961781]; ARL6IP4 (IntAct/BioGRID) [PMID 26186194, 28514442, 33961781]; ATG16L1 (BioGRID) [PMID 30196744]; ATG4C (BioGRID) [PMID 33961781]; BRD2 (BioGRID) [PMID 31753913]; BRD3 (BioGRID) [PMID 31753913]; BRD4 (BioGRID) [PMID 31239290, 31753913]; BTK (HPRD) [PMID 15046600]; CAD (BioGRID) [PMID 35831314]; CCDC85A (BioGRID) [PMID 33961781]; CD6 (BioGRID) [PMID 33961781]; CDCA7L (IntAct/BioGRID) [PMID 32296183]; CDK1 (BioGRID) [PMID 36736316]; CDK12 (BioGRID) [PMID 36736316]; CEP19 (IntAct/BioGRID) [PMID 26638075]; CFTR (IntAct) [PMID 36012204]; CLK1 (BioGRID) [PMID 26167880]; CSNK1A1 (BioGRID) [PMID 36736316]; CSNK1A1L (BioGRID) [PMID 36736316]; CSNK2A1 (IntAct/BioGRID) [PMID 32296183, 36736316]; CSNK2A2 (IntAct/BioGRID) [PMID 23455922, 36736316]; CSNK2A3 (BioGRID) [PMID 36736316]; CUL4B (BioGRID) [PMID 31973889].
PIP4K2B interacts with DDX23 (BioGRID) [PMID 26344197]; DYRK2 (BioGRID) [PMID 36736316]; EAF1 (IntAct/BioGRID) [PMID 26186194, 28514442, 33961781]; EDEM1 (BioGRID) [PMID 32423001]; EPB41L3 (IntAct/BioGRID) [PMID 24366813]; GPBP1L1 (IntAct/BioGRID) [PMID 28514442, 33961781]; HDGFL2 (BioGRID) [PMID 33961781]; HIF1AN (IntAct/BioGRID) [PMID 28514442, 29426014, 33961781]; HMBOX1 (IntAct/BioGRID) [PMID 25416956]; HNRNPH1 (BioGRID) [PMID 26760575]; HSPB7 (IntAct/BioGRID) [PMID 32296183]; INO80B (IntAct/BioGRID) [PMID 32296183]; KYNU (IntAct/BioGRID) [PMID 32296183]; LIN7A (IntAct/BioGRID) [PMID 24366813]; LZTS2 (IntAct/BioGRID) [PMID 28514442, 33961781]; MADD (BioGRID) [PMID 33961781]; MAFB (BioGRID) [PMID 31822558]; MAPT (IntAct) [PMID 32812023, 35063084]; MAX (BioGRID) [PMID 33961781]; MED18 (BioGRID) [PMID 22939629]; MED4 (IntAct/BioGRID) [PMID 25281560]; MLH1 (IntAct/BioGRID) [PMID 32296183]; MYL9 (BioGRID) [PMID 26344197]; NEMP1 (IntAct/BioGRID) [PMID 28514442]; NR2C2 (BioGRID) [PMID 30463901].
PIP4K2B interacts with PAGE1 (BioGRID) [PMID 33961781]; PIP4K2A (IntAct/BioGRID) [PMID 28514442, 33961781, 35271311]; PIP4K2C (BioGRID) [PMID 33961781]; PLCD3 (BioGRID) [PMID 33961781]; PRICKLE3 (IntAct/BioGRID) [PMID 28514442, 33961781]; PRKN (BioGRID) [PMID 35256949]; PRPF3 (IntAct/BioGRID) [PMID 32296183]; PRPF8 (BioGRID) [PMID 26344197]; PSMB1 (IntAct/BioGRID) [PMID 32296183]; PTCH1 (BioGRID) [PMID 26885983]; RNPS1 (IntAct/BioGRID) [PMID 17353931, 33961781]; RPRD1B (IntAct/BioGRID) [PMID 32296183]; SCRIB (BioGRID) [PMID 33961781]; SKP1 (BioGRID) [PMID 26344197]; SPOP (BioGRID) [PMID 18218622]; SPRY4 (IntAct/BioGRID) [PMID 28514442, 33961781]; STK11 (IntAct/BioGRID) [PMID 32707033]; SUN2 (IntAct/BioGRID) [PMID 28514442, 33961781]; TAOK2 (IntAct/BioGRID) [PMID 32707033]; TNFAIP8L1 (BioGRID) [PMID 35152003]; TNFRSF1A (BioGRID/HPRD) [PMID 9038203]; TRIM55 (BioGRID) [PMID 31391242]; TRIM63 (BioGRID) [PMID 31391242]; TRIM67 (BioGRID) [PMID 36215168]; TRPV2 (IntAct) [PMID 29719613].
PIP4K2B interacts with TULP3 (IntAct/BioGRID) [PMID 28514442, 33187986]; UBQLN4 (IntAct/BioGRID/HPRD) [PMID 16713569]; ZCCHC10 (BioGRID) [PMID 33961781]; ZNF131 (IntAct/BioGRID) [PMID 32296183]; ZNF428 (IntAct/BioGRID) [PMID 28514442, 33961781]; ZRANB2 (IntAct/BioGRID) [PMID 26186194, 28514442, 33961781].